Organism: Homo sapiens
Source: Harmonizome dataset DepMap CRISPR Gene Dependency
Set type: cell line
Association: gene-cell line associations by sensitivity of cell line to gene knockdown
Measurement: relative cell proliferation

Genes (758):
ZIM3 OGN ZNF90 CCL22 KCTD1 MND1 IFNA6 CLIC5 TCEAL2 PCDHA10 RPS6KA6 POLK PTPN12 AZI2 SLC25A30 MLC1 ADH1A GRM5 CYP4A22 TNIP1 STYXL1 PSMC3IP GOLPH3 TNFAIP3 C1QC
ERI1 CTTNBP2NL TYW1 PSAP MT3 UBE2D1 CLEC4C BEX1 LMF1 TBATA CLDN3 ASTE1 COLGALT2 KRTAP5-2 CHMP1B TMEM207 IFNA10 HMGCLL1 ST3GAL2 EPYC MITD1 AIPL1 AZGP1 ALDH1L2 NPY5R
GOLGA7 DDI2 KPNA1 ZC3H12B KDM3A IVD ADAM10 DLL4 AKAP11 PILRB LOC105375355 RNF114 MTSS2 ARPC1B MUCL1 POR CDK16 GRID2 WIF1 ZNF430 UGT2B15 SCGB1D2 TEX26 NSMAF MEF2A
CACNG5 TRAM1L1 MDH1 H2BW2 BCL2L12 DMGDH CCL28 CCM2 ZNF92 ZNF287 PSMD10 GKN1 SEC16B VPS37D ZNF302 PCDHA4 YLPM1 DNMT3L IDE SEL1L2 CLEC4M SSBP2 RWDD1 ELL2 PCDHA8
ARHGEF18 PMS1 DTX2 UPP1 MANBAL SCRN3 KCNH8 CD209 ACSM2A JPT1 INPP5K GABRB3 PRG4 SLC9A2 FERMT1 TACR3 HYCC1 AGO3 CD83 VEGFD KCNJ1 EDDM3B ZNF528 ASCC1 NANOGNB
GTF2IRD1 IAH1 PANX1 SIRPB2 N4BP1 ST6GALNAC3 RHOC RIPOR1 HIBCH PICALM TBL2 NAT8 PUDP TOMM7 THEMIS ADAM33 UFSP2 OPCML RP2 CKAP2 HSPB1 ZCCHC7 ASB17 EEIG1 CRISPLD2
ANXA9 SEMA4A ACE DNAH3 TENT2 SCN4A DMRTC2 RELN CD47 LBX2 LAIR1 CX3CL1 RAB40C CLCNKB MUTYH CPXM1 CPM SLC32A1 DMRT3 INHBA EDF1 PARP9 PRR23B WHRN NAA16
RAB25 PDLIM4 PCDHB12 RAB43 ST8SIA2 ZNF736 C2orf76 CYP4Z1 TMEM221 MAPK10 CACNG4 HADH POTED PQBP1 PDCD10 C8orf88 LRRC8A BLVRA TMEM170B PDIA3 NLRP14 DNAH14 CYP4F2 FIRRM AP4S1
KRTAP13-3 NHERF4 IRX6 LIMK1 ARHGDIG PDIK1L RBM34 KCTD9 KANK1 POLR1D ADAP2 MTMR2 CCDC54 EXPH5 ZNF714 RBFOX1 MYOZ1 CLXN IL17RB CCDC63 ADHFE1 MR1 PRKCB MELK C6orf141
TCN1 BCL7B ECI2 LIPJ PCDHAC1 CRLF1 OSBPL11 PURA NFKBIA VDAC2 CYB5R1 COPS7A ATP6V1G2 RCN2 UGT3A1 SMURF1 RNASEH2B CHPT1 KIF15 AMHR2 UGT2B17 GMPR SMYD1 PCDHGA9 MDGA2
B3GALT1 RAD54L ZNF808 ZNF620 TCP11 EMP1 TENT4B LBP DEFB1 HLA-DQA1 TUBB2B CASTOR2 TUBA3C ABCB5 MUC17 ING5 EHMT1 SNAI2 KCTD7 CD86 FSIP1 ODF2 CD36 ARHGEF10L UMOD
ATP6V0E1 FAM185A NUP37 HBS1L PUM3 CYTIP KDM1A CCL24 PMP22 BCAP29 PLAAT2 ANXA5 ARL2BP PAPSS1 ROS1 PCDH18 CD38 CAST EFHD2 LIN9 ZCWPW2 DPY19L4 GPATCH2 ASL AGMO
SOFU1 ANKRD18A ST8SIA5 ASS1 NSUN5 TRPM8 SERPINB8 SUN3 IRF7 ZNF660 CRHR1 MCM9 FAM204A FAM91A1 FCHO2 PDYN FKBPL PROZ SLC35G1 BHMT2 IRGM CDPF1 RERGL FAM170A GUSB
AGO4 HTR1E CDK8 SDHAF3 KCNT2 UGT1A4 CLHC1 GPR176 CCKAR SEMA3A POLR3G CLDN16 RPUSD2 ZNF486 FLRT3 FAM25A CELF2 GOLT1B ZNF3 SPIN4 RASSF3 NR3C2 MARCO ALG6 SLC1A7
PANK2 HMGN5 RNASE3 ZNF766 TTC5 LUZP2 CTDSPL2 PSG3 RNLS TMEM219 CALHM1 KRTAP4-9 IRX4 EVC2 CBLN2 NRBF2 SULT1C3 FRMD5 ODR4 NPAS3 DSC1 CAPRIN1 UNG BRDT NGLY1
GCNT3 IFNA14 SULT1A1 BEST4 UBE2T DNAJC30 ATF5 TAPT1 RPS27L ZNF529 TEX47 AFP AFG1L MPPED1 TNRC6A CHD1 ALOX15 CEBPD CEACAM4 TECTA HSPA13 TNFSF8 MPEG1 SSX1 NLRP7
PLEKHB1 RABL2B MAPRE1 MYL9 OLIG3 PIP ALDH6A1 ITGB1BP1 PGF CKM PPP2R5E TPST1 GJA4 PSG8 CIBAR2 VSIG4 AZIN2 EXD3 USP17L10 CXorf65 MGAT4A HPCAL1 CDCP2 CYB5R4 FIZ1
CYP21A2 SSX3 FUBP1 PLXNC1 APPL1 HPCAL4 CEP44 EIF2A ILKAP SFR1 NYAP1 SIAH2 EMP2 PCDHB13 ZNF35 CBY2 ANKAR CXCL2 PROM1 CLDN2 SERPIND1 WIPI2 GOSR1 ABRAXAS1 MFAP3L
BHMT SLC38A7 KNSTRN MAPKAPK3 INTS13 OTOS ZNF816 ENHO MYOCD ST3GAL5 TOB1 ICAM2 USP30 DCP1B SSC4D TRAPPC2L RAB5C PCDHA13 DSTN GREM1 SUB1 APOL2 PTTG2 RPGRIP1 PNRC2
DEFB115 HSPBP1 CCL23 CSGALNACT1 NICN1 KIF3B C11orf24 USP32 NECAB2 FHIP1B ZNF322 THAP12 METTL27 FAM120B PCDHA11 YY1AP1 ZNF730 WBP4 TMEM72 C17orf78 TGM7 ATP11B UBE2D2 PHAF1 ECHDC2
HPR EGFL7 EGFR SZRD1 C10orf90 MT1F ATP13A2 BAIAP2L1 GALC CCDC28B SPATA17 HSD17B6 SLC17A5 MYSM1 TUBB4A MAP9 DNAL4 AKTIP CRADD FBP2 PPP2R2A MPDU1 ANKRD46 PRAME AVEN
EEF1AKMT1 CIMIP2A CPAP KIAA1614 CILP TRAF3 PFKFB2 SBK1 FGG GTSE1 POM121 C3AR1 TMEM50A IL33 DOLPP1 PSMD9 GRK2 HS3ST2 ACAP3 MKS1 TLCD5 GOLGA5 NKAIN1 EVI2A ARHGEF25
RGCC MTCP1 BLZF1 DERL1 EXOC3L4 MIX23 HSPB7 AOAH ARHGEF17 KRT3 ASB6 NUDCD2 CYB5D2 CDK5RAP3 ARHGEF2 GLI1 ABL2 FBXO32 SLC6A6 PRRT3 TP63 KRT25 PBLD AGTRAP VMA21
SSTR1 ARMC10 TIPE1 ZBTB2 ANKRD62 LRRC23 GYPA DNAJC5B EIF4H SELENOI KDM4E STAC3 FSCN2 RPGRIP1L PPP4R3A SAFB TRPV3 CXCL5 SNTA1 DDRGK1 WFDC10B FOXG1 KIAA1191 CC2D1A FOXN3
SNX4 CADM3 AP2A1 KRT6A CTSA ZNF285 WWP2 ALS2CL FGL2 UFC1 DCAF17 ADAMTS8 GAB4 TICAM2 EREG CDC42EP4 TLNRD1 IL18RAP SV2C ZNF8 DNAJC16 DCP2 RPRD2 NUSAP1 CCNC
THEM4 FAHD2B UBE2D4 CGAS M1AP TMEM128 ZNF99 THAP10 GAL CLDN12 BIN2 ACCSL CCP110 FAM20A EPHX2 PCDHA7 VSTM4 GJB4 TBX22 PAIP1 ARSG H2BC26 ITGB1 ELF1 LEMD3
MTHFR MTCL2 ELSPBP1 GUCA1B FAM131A DCANP1 BBS10 LIN28A LRP2BP CEBPB RALGAPA1 CCDC102B CASZ1 CCDC32 DTWD2 KHDC3L ARG1 CHCT1 PTPN21 GSTA3 SULT1A2 TEX35 KIF2C ZBTB26 MYO1F
ENTPD8 FGD2 TIPARP IGFBP6 MYOZ2 LGALS9 CHSY1 ANKRD34A ABRACL PEMT RUFY2 CYP11A1 MMP10 FCER1G CCL2 CAMSAP2 TRIP13 CDC25B RBAK AADAT COG2 HCAR3 SORL1 NR2C1 CXCL6
TMEM60 ART5 TMEM161A TRAPPC13 BIRC2 NSMCE4A MCPH1 NRDC MYH3 BNIP3 ABHD3 INSYN2B ESCO2 BTBD7 TOPAZ1 GNGT1 TNFSF14 C5orf15 SKIC2 SPATA22 COTL1 ASB11 CRB2 RILPL1 NIN
GAS2L2 TRIM29 COQ8A ASCC3 HNRNPF ZNF625 UFL1 EEF2K TMEM273 RAB27A CKAP2L FAM24A ATG7 INS RETREG3 GNG4 CPNE3 S100A11 ZBTB46 RPEL1 NAPSA EGFLAM SHLD2 KYAT3 DDX1
METTL15 C19orf25 ATM TAF15 FYB2 NAA38 BPIFB3 LLPH

Set: JHU029
Larynx Squamous Cell Carcinoma cell line (Cancer Dependency Map)
Link: https://depmap.org/portal/cell_line/ACH-002251
